# GCGAGGU

Organism: Homo sapiens
Source: miEAA, miRBase Seed family mature

microRNAs (1):
- hsa-miR-381-5p
